protein folding chaperone complex
Homo sapiens, Gene Ontology annotations

A protein complex required for the non-covalent folding or unfolding, maturation, stabilization or assembly or disassembly of macromolecular structures. Usually active during or immediately after completion of translation. Many chaperone complexes contain heat shock proteins.

Identifier: GO:0101031
Parent terms: is a intracellular protein-containing complex
Child terms with annotated genes: chaperonin-containing T-complex (11); HSP90-CDC37 chaperone complex (4)
Aspect: cellular component
Evidence codes: IBA biological aspect of ancestor; IDA direct assay; IEA electronic annotation; IMP mutant phenotype; IPI physical interaction; NAS non-traceable author statement

Genes annotated directly (40):
- BAG2 (BAG cochaperone 2): part of, IPI with HSPA8, STUB1 PMID:16207813
- BAG3 (BAG cochaperone 3): part of, IDA PMID:18006506
- CCDC47 (coiled-coil domain containing 47): part of, IPI PMID:32814900; IBA
- CDC37 (cell division cycle 37, HSP90 cochaperone): part of, IDA PMID:29127155
- CDC37L1 (cell division cycle 37 like 1, HSP90 cochaperone): part of, IBA
- DNAAF2 (dynein axonemal assembly factor 2): part of, IPI PMID:29844425
- DNAJB11 (DnaJ heat shock protein family (Hsp40) member B11): part of, IPI with SDF2, SDF2L1 PMID:28597544
- DNAJC2 (DnaJ heat shock protein family (Hsp40) member C2): part of, IPI PMID:16002468
- DNAJC9 (DnaJ heat shock protein family (Hsp40) member C9): part of, IDA PMID:33857403
- HSF1 (heat shock transcription factor 1): part of, IDA PMID:8455624
- HSP90AA1 (heat shock protein 90 alpha family class A member 1): part of, IDA PMID:25719862
- HSP90AB1 (heat shock protein 90 alpha family class B member 1): part of, IMP PMID:17517623; IEA
- HSPA14 (heat shock protein family A (Hsp70) member 14): part of, IPI PMID:16002468
- HSPA8 (heat shock protein family A (Hsp70) member 8): part of, IPI with BAG2, STUB1 PMID:16207813; IDA PMID:25719862
- HSPB8 (heat shock protein family B (small) member 8): part of, IDA PMID:18006506; IBA
- PDRG1 (p53 and DNA damage regulated 1): part of, NAS PMID:29662061; NAS PMID:38532014
- PFDN1 (prefoldin subunit 1): part of, NAS PMID:38532014
- PFDN2 (prefoldin subunit 2): part of, NAS PMID:29662061; NAS PMID:38532014
- PFDN5 (prefoldin subunit 5): part of, NAS PMID:38532014
- PFDN6 (prefoldin subunit 6): part of, NAS PMID:29662061; NAS PMID:38532014
- PIH1D2 (PIH1 domain containing 2): part of, IPI PMID:29844425
- PPP5C (protein phosphatase 5 catalytic subunit): part of, IDA PMID:29127155
- PSMG1 (proteasome assembly chaperone 1): part of, IDA PMID:16251969; IPI PMID:16251969; IBA
- PSMG2 (proteasome assembly chaperone 2): part of, IDA PMID:16251969; IPI PMID:16251969
- PSMG3 (proteasome assembly chaperone 3): part of, IPI PMID:30133132
- PSMG4 (proteasome assembly chaperone 4): part of, IPI PMID:30133132
- PTGES3 (prostaglandin E synthase 3): part of, IDA PMID:29127155
- RPAP3 (RNA polymerase II associated protein 3): part of, IPI PMID:29844425
- RUVBL1 (RuvB like AAA ATPase 1): part of, IPI PMID:29844425; IEA
- RUVBL2 (RuvB like AAA ATPase 2): part of, IPI PMID:29844425; IEA
- SDF2 (stromal cell derived factor 2): part of, IPI with DNAJB11 PMID:28597544; IEA
- SDF2L1 (stromal cell derived factor 2 like 1): part of, IPI with DNAJB11 PMID:28597544; IEA
- SPAG1 (sperm associated antigen 1): part of, IPI PMID:29844425
- STIP1 (stress induced phosphoprotein 1): part of, IDA PMID:29127155
- STUB1 (STIP1 homology and U-box containing protein 1): part of, IPI with BAG2, HSPA8 PMID:16207813
- TSC1 (TSC complex subunit 1): part of, IDA PMID:29127155
- URI1 (URI1 prefoldin like chaperone): part of, NAS PMID:29662061
- UXT (ubiquitously expressed prefoldin like chaperone): part of, NAS PMID:29662061
- VBP1 (VHL binding protein 1): part of, NAS PMID:38532014
- WDR83OS (WD repeat domain 83 opposite strand): part of, IPI PMID:32814900

Further genes annotated to more specific terms (12):
CCT4, CCT2, HSP90AB3P, CCT8L2, CCT6A, CCT8L1P, CCT8, CCT7, CCT6B, TCP1, CCT3, CCT5
